# ZFHX3 (zinc finger homeobox 3)

Organism: Homo sapiens
Source: ChEA3, Enrichr query co-occurrence library
Content: the 300 genes that most often appear with the factor in gene lists submitted for enrichment analysis

Co-occurring genes (298):
NCOA3, PXDN, AHNAK, HHAT, NFIA, TNS3, NFIB, LRIG1, ZFP36L1, NAV2, ARID5B, ZMIZ1, IGF1R, EGR1, NCOR2, LPP, FOXP1, RUNX1, NR2F2, HOOK2, DLEC1, DST, BHLHE40, KLF6, TCF7L2,
ZBTB20, THBS1, CHD6, TRIO, PIK3R1, SOX4, CDKN1A, FOS, ATXN1, MACF1, SGK1, UTRN, TRPS1, GSE1, DDR2, CELSR1, RERE, CTDSP2, FN1, NAV1, JUN, DDIT4, SMAD3, CHD7, ABCA1,
NFIX, MYH9, RORA, C1D, ZFP36L2, TNS1, NRP1, SH3PXD2A, AUTS2, BTG2, MEIS2, DPYSL2, CCND1, KLF4, TEAD1, IRS2, BCL6, CUX1, AURKB, CADM1, FNDC3B, PLEC, FLNB, AKAP13, ZEB2,
ID2, MAP1B, MYOF, EPAS1, IGFBP5, RREB1, NEDD4L, MAF, ZFHX4, ID3, TXNIP, KMT2C, CHD9, ETS1, DUSP6, MYO10, CD44, ARID1A, GATD3, JARID2, FOSL2, ARID1B, MRTFA, ITM2C, EBF1,
PBX1, CDK6, PALLD, TGFBR2, MEIS1, APP, DUSP12, PRKCSH, FAT1, ANK3, PTP4A3, PLPPR3, PLPP3, TNRC18, TRAF3, NFIC, RHOB, SMARCA2, ZMYND8, MECOM, BACH2, FGFR1, SMAD7, HIPK2, PLXNA2,
VCAN, ALCAM, COL5A1, PMEPA1, SERPINB8, ANXA2, TNRC6B, NOTCH2, SYNE2, SASH1, FOXO3, KLF9, ACTN1, EFNB2, FOXN3, NRIP1, SOX9, NR3C1, HSPG2, MYC, SORL1, MEF2C, NFAT5, AKAP12, IRF2BP2,
DAB2, SULF2, TIMP2, CRIM1, FRMD4A, MAFB, NDRG1, ANK1, SVIL, MSI2, GSN, BTG1, COL4A2, LPAR1, VIM, IL6ST, PDE4D, PRNP, DNPEP, SYNE1, WNK1, EGFR, PKN1, CREBBP, POLR1G,
KIAA1217, MARCKS, EPHA4, TGFBR3, LAMC1, RIN2, SETBP1, TSC22D1, BASP1, MBNL1, EMP1, HIVEP2, LIFR, MAML3, TIMP3, PHLDA1, NOTCH1, WDFY3, TGFBI, NELL2, MAP3K1, CD9, ZNF462, APBB2, RXRA,
SPEN, IRS1, FOXO1, MN1, LCOR, SPTBN1, ZSWIM6, CALD1, ENC1, SMIM29, ARL4C, SIPA1L2, EFNA5, AFF1, HEG1, KLF7, RUNX1T1, ZBTB16, ROBO1, PRKCE, TENM4, TPM1, NUAK1, KDM6B, HOOK1,
KMT2A, AFF3, ASAP1, ATP2B4, PTPRF, GRB10, AGAP1, MED13L, COL4A1, KAT6B, CELF2, PDE4DIP, TRIB1, RBMS3, LMO7, MLF2, MYCBP2, ITPR1, KLF3, CCND2, BCL9L, CITED2, TIAM1, MKI67, ADGRL2,
PTCH1, IER3, ETV6, SAMD4A, ETS2, CCN2, BMPR2, SPARC, KLF12, PSD3, MTUS1, SLC38A2, JAG1, PIGU, PXMP2, MBNL2, MTSS1, CASZ1, COL18A1, CREB3L2, LTBP1, COL1A1, PRKCA, RBMS1, NEDD9,
LHFPL2, EXT1, SLC2A1, TANC2, GLI3, FGFR2, CYP1B1, ST3GAL1, ITGB5, TTC28, ATP1B1, TINAGL1, BCL11B, HIVEP3, FOXK1, TET2, KCTD12, KIF26B, BAZ2B, NR4A2, BCAR3, BCL11A, SRCAP
